Organism: Homo sapiens
Source: GeneSigDB
Tissue: Lymphoma
Study organism: Human
Platform: affy_U133A
Source paper: PMID 19555670, Table2b1

Genes (19):
ACACA, ANK3, CRYBB1, DDX31, DEPTOR, DKC1, FABP5P11, FGFR3, MYC, NOP16, PGK1, POU2AF1, RRP1, RRP12, SLC25A10, SORD, SRSF7, TNFRSF17, UCK2

Signature: Lymphoma_Cassinelli09_20genes
Table 2b Twenty down-regulated probes in KMS11 upon 15h RPI-1-treatment  ordered by gene name
